Disease: primary ciliary dyskinesia-retinitis pigmentosa syndrome
Species: Homo sapiens
Database: GenCC gene-disease validity submissions
Identifier: MONDO:0010330

Genes (1):
- RPGR (retinitis pigmentosa GTPase regulator): strong (x-linked, Labcorp Genetics (formerly Invitae)) PMID:12920075 PMID:16055928; supportive (x-linked, Orphanet) PMID:12920075 PMID:16055928
